Organism: Saccharomyces cerevisiae
Source: YeastEnrichr library GO Cellular Component 2018
Set type: genes annotated to a Gene Ontology cellular component

Genes (16):
CFT1 CFT2 FIP1 GLC7 MPE1 PAP1 PFS2 PTA1 PTI1 REF2 RNA15 SSU72 SWD2 SYC1 YSH1 YTH1

Gene list: mRNA cleavage and polyadenylation specificity factor complex (GO:0005847)
